Organism: Canis lupus familiaris
Source: Gene Ontology annotations
Aspect: biological process
Evidence codes: IBA biological aspect of ancestor; IEA electronic annotation

Genes annotated directly (3):
- GDF15 (growth differentiation factor 15): involved in, IEA
- KLHL25 (kelch like family member 25): involved in, IBA
- MLYCD (malonyl-CoA decarboxylase): involved in, IEA

Further genes annotated to more specific terms (7):
- MTLN (mitoregulin)
- PLIN5 (perilipin 5)
- IRS2 (insulin receptor substrate 2)
- ABCD1 (ATP binding cassette subfamily D member 1)
- IRS1 (insulin receptor substrate 1)
- ABCD2 (ATP binding cassette subfamily D member 2)
- TWIST1 (twist family bHLH transcription factor 1)

GO term: positive regulation of fatty acid oxidation
Any process that activates or increases the frequency, rate or extent of fatty acid oxidation.
Identifier: GO:0046321
Synonyms: up regulation of fatty acid oxidation; up-regulation of fatty acid oxidation; upregulation of fatty acid oxidation
Parent terms: is a positive regulation of fatty acid metabolic process; is a regulation of fatty acid oxidation
Regulates: positively regulates fatty acid oxidation
Child terms with annotated genes: positive regulation of fatty acid beta-oxidation (7)
